her
Homo sapiens, Harmonizome dataset GeneRIF Biological Term Annotations

Set type: biological term
Association: gene-biological term associations from literature-supported statements describing functions of genes
Measurement: association by literature curation

Genes (83):
ABCA4, AGT, APC, AQP1, ATL1, ATM, ATP1A2, AVP, BBS4, BRCA2, C9orf72, CASR, CDKN1B, CLCN1, CNBP, COL2A1, COL4A5, CYLD, DMD, EGFR, ENG, ERBB2, ERBB3, ERBB4, ESR1,
ESR2, ETS2, EVC2, F5, F9, FAS, FGFR3, FGG, FLCN, GFAP, HBA2, HLA-A, HRG, IGF1R, IKBKG, KCNJ11, LMX1B, LRRK2, MAPK1, MAPT, MECP2, MKRN3, MT-ATP6, MTM1, MYH7,
MYOC, NKX2-1, NR2F1, OFD1, ORM2, PANK2, PDCD10, PHOX2B, PMP22, PTK6, PTPN11, RANBP2, RGS16, RP1, RP1L1, RUNX1, S100A6, SCN1A, SGCE, SMARCB1, SOST, SPINK1, SRY, TACR3, TF,
TFAP2A, TGFB1, THRB, TPM2, TWNK, TYR, UGT1A1, WASHC5
